Curated Gene Ontology annotations of one organism
Evidence codes: TAS traceable author statement

electron transfer activity (molecular function, GO:0009055)
- P68163 (Ferredoxin): enables, TAS PMID:7764481

ferrous iron binding (molecular function, GO:0008198)
- P68163: enables, TAS PMID:7764481

chloroplast (cellular component, GO:0009507)
- P68163: located in, TAS PMID:7764481

ferredoxin metabolic process (biological process, GO:0006124)
- P68163: involved in, TAS PMID:7764481

Organism: Datura inoxia
